GLUCOSE STARVE UP
Homo sapiens, SignatureDB (Staudt laboratory)

Genes (42):
- AARS1
- ACD
- ACTA1
- ADA
- ASNS
- ATF5
- BCAT2
- TOP6BL
- MIR9-1HG
- LINC03124
- CARS1
- CEBPB
- CLCN6
- CORO1A
- CTTN
- DRAP1
- FKBP2
- GART
- GM2A
- GPX6
- HNRNPDL
- IDH2
- IGHM
- LTBR
- MAP2K3
- MFNG
- MGST2
- MS4A1
- MS4A2
- MYB
- PCK2
- PLOD1
- POU2F2
- PPP6R2
- PRB4
- PYCR1
- MSMO1
- TCF20
- TOMM40
- UCKL1
- UNC119
- WARS1
